GO term: pyrimidine nucleobase salvage
Species: Escherichia coli K-12
Database: Gene Ontology annotations
Description: Any process that generates pyrimidine nucleobases, 1,3-diazine organic nitrogenous bases, from derivatives of them without de novo synthesis.
Identifier: GO:0043100
Synonyms: pyrimidine base salvage
Parent terms: is a pyrimidine-containing compound salvage; is a pyrimidine nucleobase biosynthetic process
Child terms with annotated genes: uracil salvage (1)
Aspect: biological process
Evidence codes: IGI genetic interaction

Genes annotated directly (1):
- yjjG (pyrimidine 5'-nucleotidase YjjG): involved in, IGI with thyA PMID:17189366

Further genes annotated to more specific terms (1):
upp
